Gene list: maturation of LSU-rRNA
Species: Homo sapiens
Database: Harmonizome dataset GO Biological Process Annotations 2023
Description: Any process involved in the maturation of a precursor Large SubUnit (LSU) ribosomal RNA (rRNA) molecule into a mature LSU-rRNA molecule. (Gene Ontology, GO_0000470)
Link: http://amigo.geneontology.org/amigo/term/GO_0000470
Set type: biological process
Association: gene-biological process associations from curated gene annotations
Measurement: association by literature curation

Genes (21):
- BOP1 (BOP1 ribosomal biogenesis factor)
- DDX18 (DEAD-box helicase 18)
- EIF6 (eukaryotic translation initiation factor 6)
- FTSJ3 (FtsJ RNA 2'-O-methyltransferase 3)
- LAS1L (LAS1 like ribosome biogenesis factor)
- MAK16 (MAK16 homolog)
- NEDD4 (NEDD4 E3 ubiquitin protein ligase)
- NIFK (nucleolar protein interacting with the FHA domain of MKI67)
- NOP2 (NOP2 nucleolar protein)
- NSA2 (NSA2 ribosome biogenesis factor)
- PES1 (pescadillo ribosomal biogenesis factor 1)
- RBM34 (RNA binding motif protein 34)
- RPF2 (ribosome production factor 2 homolog)
- RPL35 (ribosomal protein L35)
- RPL7 (ribosomal protein L7)
- RPL7L1 (ribosomal protein L7 like 1)
- RRP15 (ribosomal RNA processing 15 homolog)
- URB1 (URB1 ribosome biogenesis factor)
- WDR12 (WD repeat domain 12)
- ZNHIT3 (zinc finger HIT-type containing 3)
- ZNHIT6 (zinc finger HIT-type containing 6)
